# anisindione

Organism: Homo sapiens
Source: DSigDB
Evidence: approved drug, PubChem bioassay activity

Targets (8):
- SENP8 (SUMO peptidase family member, NEDD8 specific)
- GGCX (gamma-glutamyl carboxylase)
- ESR1 (estrogen receptor 1): Potency 23.7101 uM
- SENP6 (SUMO specific peptidase 6)
- SENP7 (SUMO specific peptidase 7)
- CASP3 (caspase 3)
- SMN2 (survival of motor neuron 2, centromeric): Potency 3.9811 uM
- TP53 (tumor protein p53): Potency 10.0 uM; Potency 12.5893 uM
